Glomerular cell, Fetal kidney
Homo sapiens, CellMarker 2.0

Cell Ontology: CL:1000746
Papers: Mutations in PRDM15 Are a Novel Cause of Galloway-Mowat Syndrome. Journal of the American Society of Nephrology : JASN 2021 (PMID 33593823)
Tissue: Fetal kidney
Condition: normal

Marker genes (2):
- FXYD2 (FXYD domain containing ion transport regulator 2): review (PMID 33593823)
- WT1 (WT1 transcription factor): review (PMID 33593823)
